Organism: Homo sapiens
Source: Probes & Drugs

Targets (4):
- FAAH (fatty acid amide hydrolase): covalent; biochemical pActivity 8.52
- MGLL (monoglyceride lipase): cellular pActivity 6.77
- TRPA1 (transient receptor potential cation channel subfamily A member 1): cellular pActivity 4.57
- TRPV1 (transient receptor potential cation channel subfamily V member 1): cellular pActivity 4.38

Compound: PD139431
